# copper ion binding

Organism: Homo sapiens
Source: Harmonizome dataset GO Molecular Function Annotations 2023
Set type: molecular function
Association: gene-molecular function associations from curated gene annotations
Measurement: association by literature curation

Interacting selectively and non-covalently with copper (Cu) ions. (Gene Ontology, GO_0005507)

Genes (46):
ACR ALB ANG AOC1 AOC2 AOC3 APOA4 ATOX1 ATP7A ATP7B CCS COA6 COMMD1 COX17 CUTA CUTC DBH DCT GPC1 HEPH IL1A LACC1 LOXL2 LOXL3 MOXD1
MOXD2P MT3 MUC2 P2RX4 PAM PARK7 PRND PRNP RNF7 S100A12 S100A13 S100A5 SCO2 SLC31A1 SNCA SNCB SNCG SOD1 SOD3 TP53 TYR

Link: http://amigo.geneontology.org/amigo/term/GO:0005507
